Organism: Candida tropicalis MYA-3404
Source: Gene Ontology annotations
Aspect: biological process
Evidence codes: IEA electronic annotation

Genes annotated directly: acts upstream of or within, IEA (6):
- CAS1 (ATP-dependent DNA helicase)
- YKU80 (ATP-dependent DNA helicase)
- TEL1 (DNA-binding protein kinase)
- RAP1 (DNA-binding transcription factor)
- RAD52 (recombinase)
- CTRG_02793 (PIKK family serine/threonine-protein kinase)

Further genes annotated to more specific terms (6):
- CDC13 (Cdc13p)
- EST1 (Est1p)
- EST3 (telomerase subunit)
- STN1 (Stn1p)
- TEN1 (Ten1p)
- TERT (Tertp)

GO term: telomere maintenance
Any process that contributes to the maintenance of proper telomeric length and structure by affecting and monitoring the activity of telomeric proteins, the length of telomeric DNA and the replication and repair of the DNA. These processes includes those that shorten, lengthen, replicate and repair the telomeric DNA sequences.
Identifier: GO:0000723
Parent terms: is a DNA metabolic process; is a telomere organization
Child terms with annotated genes: telomere maintenance via telomere lengthening (4); telomere capping (5)
